# caiv

Organism: Homo sapiens
Source: Harmonizome dataset GeneRIF Biological Term Annotations
Set type: biological term
Association: gene-biological term associations from literature-supported statements describing functions of genes
Measurement: association by literature curation

Genes (8):
- CA2 (carbonic anhydrase 2)
- CA4 (carbonic anhydrase 4)
- COL23A1 (collagen type XXIII alpha 1 chain)
- ITGB1 (integrin subunit beta 1)
- SLC16A1 (solute carrier family 16 member 1)
- SLC16A7 (solute carrier family 16 member 7)
- ITGA2 (integrin subunit alpha 2)
- SLC16A4 (solute carrier family 16 member 4)
